# SNX20AR (PTPRB antisense RNA 1)

Organism: Homo sapiens
Source: LncTarD

Negatively regulated targets (1):
- SNX20 (sorting nexin 20): Lung adenocarcinoma, hypermethylation, cell proliferation(+);cell migration(+); PMID 34604311
